WAY-638487
Homo sapiens, Probes & Drugs

Targets (10):
- TRPM3 (transient receptor potential cation channel subfamily M member 3): biochemical pActivity 4.98
- FBXO3 (F-box protein 3): biochemical pActivity 4.6
- FTL (ferritin light chain): biochemical pActivity 4.5
- RORC (RAR related orphan receptor C): biochemical pActivity 4.45
- GAA (alpha glucosidase): biochemical pActivity 4.85
- FFP: biochemical pActivity 4.45
- PKM (pyruvate kinase M1/2): biochemical pActivity 5.45
- L3MBTL1 (L3MBTL histone methyl-lysine binding protein 1): biochemical pActivity 4.6
- BLM (BLM RecQ like helicase): biochemical pActivity 4.6
- POLB (DNA polymerase beta): biochemical pActivity 5.0
